Transcription factor: ZNF57 (zinc finger protein 57)
Species: Homo sapiens
Database: ChEA3 tissue library, breast
Content: genes co-expressed with the factor in samples of this tissue

Co-expressed genes (300):
CCNT1, ZNF823, PALB2, TAF5, SRP54, PNPLA8, PPAT, PHF13, DUS4L, ILRUN, POLR3F, BNIP3P38, ZNF597, EXOC5, BTF3P5, ZUP1, MARK3P3, LYPD8, DUTP1, AHCYP8, XXBAC-B476C20.10, RP11-434C1.6, RP11-342M1.6, RPL23AP30, KRT18P32,
R3HCC1L, HNRNPA1P73, ZBTB6, RPL21P66, RBM44, RP11-713H12.2, RP11-453E17.3, IFT52, RP11-92K2.2, CTC-458A3.1, AC000374.1, RP5-934G17.6, GFM2, FASTKD2, HSD17B8, MTND6P18, MMADHC, OSBPL11, LY9, RPE, ORC5, HNRNPKP2, DDX20, FASTKD3, OR4Q3,
IMPDH1P4, VCPKMT, AGGF1P1, RP11-490K7.1, ZNF77, ZNF410, ASNSD1, STX6, RP11-2H8.4, USH1G, OXSM, SLC38A1, MTFR2, NR1D2, NUDT2, MTCYBP3, PPIAP16, EED, SELENOI, AMZ2P1, RP11-330L19.2, COMMD3-BMI1, RP11-162A23.5, MRPS31P4, ZNF627,
PPP2R5C, ABHD17B, GSKIP, CLEC19A, PCNPP5, PTH2, CYCSP38, POLR1B, NIF3L1, PRELID3B, ZNF845, CYLC2, SBF1P1, MTR, SOCS4, RBM27, TADA1, CENPC, NONO, RP11-707E21.1, DNAAF2, TASP1, RPL21P43, RP11-56B16.2, MYL6P5,
RP11-129H15.1, RP11-488L18.1, STK38, EIF2S1, RP11-575C1.1, ADAMTS20, SELENOS, TDRD3, PARD6A, TRAV8-2, RP11-466G12.2, SLC35G6, DHX9, AC084290.2, ARIH1, GEMIN5, RP11-343C2.10, FCF1P9, PDCD2, NODAL, RPL31P7, UBA52P7, RP11-188P8.3, CTD-3073N11.7, IGKV3-34,
RNGTT, IGKV3D-34, ZNF155, LARP4, PKP4P1, TAS2R41, RP11-201K10.3, RBM22, OR52L1, OR10X1, RP11-861L17.2, ZFP1, ALKBH1, AC073465.2, RPL36AP13, NKRF, AC000362.1, GNL1, RINT1, TMEM38B, MTND1P31, BUD31, ACTMAP, AC062016.1, RP3-468K18.7,
RP11-267J23.1, ZNF443, KRT18P26, SNX18P5, AC005033.6, RP11-275A14.1, GNAI2P2, RBM12, SLC7A15P, RP11-63N3.2, RP4-736I12.1, CTD-2014B16.2, TSSK4, AP000354.2, MYO5BP1, EIF3B, RP11-382J24.2, MYL6P3, RP11-366I13.3, GDI2, KANSL2, MATR3, SNRPGP16, GAPDHP27, CTR9,
RP11-311P8.2, DCAF13, RPL17P40, MAGEA13P, RPL3P1, CSRNP2, RAC1P2, THAP10, GYG1, UBE4A, RPL26P35, RP11-57C13.5, NRBF2, RP11-144M17.1, C3orf38, MTCO1P24, PPP1R26P3, METAP1, MTND5P3, EIF3IP1, CCDC47, RNF6, TBK1, LRRC47, RPL31P59,
RP11-64K7.1, AL022067.1, RPL21P33, MTND2P25, PUS7, ETF1, TEDDM2P, RP5-930J4.5, ABRAXAS2, UBAP1, AMY2A, ZSCAN32, NOL10, SPRTN, IGHV3OR16-12, SPTY2D1, UROC1, CDK7, ZNF184, RIPOR1, VTA1, ABCC12, SUB1P4, RP11-109L13.1, RP11-775B15.3,
OTUD6B, RARS1, FSHR, MAIP1, TMEM184C, HIC2, PPP1R26P5, GXYLT1P6, TRMT10A, CHCHD4, KCTD16, RP11-762J3.1, ZNF14, CHUK, GZF1, HSPD1, RNF139, KPNA2, MYO5BP3, MUC21, C3orf85, RP11-337C18.4, OR51B8P, IFT88, MBLAC2,
CEBPZ, DPM1, ZNF770, WDR43, GRPEL2, MAPK6, RPL7P3, TRBV7-1, AL109923.1, AC005943.2, APRT, GCSHP5, RRN3, MYO5BP2, NANP, UBE2H, ATF1, RP11-548N1.1, TRUB1, GTF3C4, PSMC2, CALML6, EFL1, C8orf76, SSU72P1,
RP11-203F10.6, ZNF287, RPRD1B, TEX10, WDR47, NRAS, CDC23, BTF3L4P2, TRMT5, RAB5A, ZNF887P, RBM45, SETD3, TRMT61B, OR1D4, RP11-317B17.3, AC139103.1, IDE, KYAT1, CPSF3, ZNF146, CNOT11, RP11-642D6.1, NUP58, KATNA1
